# DNA recombinase complex

Organism: Homo sapiens
Source: Gene Ontology annotations
Aspect: cellular component
Evidence codes: IBA biological aspect of ancestor

A protein-DNA complex consisting of a higher-order oligomer of strand exchange proteins (recombinases) on single-stranded DNA.

Genes annotated directly (2):
- RAG2 (recombination activating 2): part of, IBA
- RAG1 (recombination activating 1): part of, IBA

Identifier: GO:0097519
Parent terms: is a protein-DNA complex
